Relations of Homo sapiens EIF5 in curated interaction databases, through Pathway Commons

EIF5 interacts with ABCE1 (BioGRID) [PMID 35271311]; AGRN (BioGRID) [PMID 29872149]; ALDH7A1 (BioGRID) [PMID 22863883]; APEX1 (BioGRID) [PMID 28986522]; APP (BioGRID) [PMID 21832049]; ATG16L1 (BioGRID) [PMID 30196744]; BAP1 (BioGRID) [PMID 35446349]; BIRC3 (BioGRID) [PMID 30948266]; BZW1 (BioGRID) [PMID 26344197]; BZW2 (BioGRID) [PMID 26344197]; CALR (BioGRID) [PMID 35831314]; CAPNS1 (BioGRID) [PMID 22863883]; CAPZB (BioGRID) [PMID 35271311]; CCNF (BioGRID) [PMID 36114006]; CD2AP (BioGRID) [PMID 35271311]; CDC123 (BioGRID) [PMID 35271311]; CDC42 (BioGRID) [PMID 31478661]; CDH1 (BioGRID) [PMID 25468996]; CFTR (IntAct) [PMID 31324722, 36012204]; CHD4 (BioGRID) [PMID 26344197]; CHD5 (BioGRID) [PMID 26344197]; CLPB (IntAct/BioGRID) [PMID 28514442, 33961781]; COPS5 (BioGRID) [PMID 31950832]; CSNK2A1 (HPRD) [PMID 11861906]; CSNK2A2 (BioGRID) [PMID 35271311].
EIF5 interacts with CSNK2B (HPRD) [PMID 11861906]; CST1 (BioGRID) [PMID 36369321]; DCAF15 (BioGRID) [PMID 31452512]; DDA1 (BioGRID) [PMID 20562859]; DDX3X (IntAct) [PMID 18596238]; DFFA (BioGRID) [PMID 22863883]; DUSP12 (IntAct/BioGRID) [PMID 25416956, 32296183]; EEF1B2 (BioGRID) [PMID 35831314]; EIF1 (BioGRID) [PMID 26344197, 35271311]; EIF1AX (IntAct/HPRD) [PMID 10982835]; EIF1AY (HPRD) [PMID 12569173]; EIF2B1 (BioGRID) [PMID 35271311]; EIF2B2 (BioGRID) [PMID 26344197, 35271311]; EIF2B3 (BioGRID) [PMID 35271311]; EIF2B4 (BioGRID) [PMID 35271311]; EIF2S1 (IntAct/BioGRID/HPRD) [PMID 11331597, 18596238, 26344197, 35271311]; EIF2S2 (BioGRID/HPRD) [PMID 9395514, 10805737, 26344197, 35271311]; EIF2S3 (BioGRID) [PMID 35271311]; EIF3A (BioGRID) [PMID 35271311]; EIF3B (BioGRID/HPRD) [PMID 11331597, 22939629, 26344197, 35271311]; EIF3C (BioGRID) [PMID 35271311]; EIF3CL (BioGRID) [PMID 35271311]; EIF3D (BioGRID/HPRD) [PMID 11331597, 35271311]; EIF3E (BioGRID) [PMID 35271311]; EIF3G (BioGRID/HPRD) [PMID 9973622, 26344197, 35271311].
EIF5 interacts with EIF3H (BioGRID) [PMID 35271311]; EIF3I (BioGRID) [PMID 26344197, 35271311]; EIF3J (BioGRID) [PMID 35271311]; EIF3K (BioGRID) [PMID 35271311]; EIF3L (BioGRID) [PMID 35271311, 35831314]; EIF3M (BioGRID) [PMID 35271311]; EIF4A1 (BioGRID) [PMID 35271311]; EIF4E (IntAct/BioGRID) [PMID 18596238, 35271311]; EIF4G1 (BioGRID/HPRD) [PMID 11331597, 35271311]; EIF4G2 (HPRD) [PMID 11331597]; EIF4H (BioGRID) [PMID 22863883]; ELF1 (HPRD) [PMID 11331597]; ESR1 (IntAct/BioGRID) [PMID 31527615]; FAM50A (BioGRID) [PMID 35271311]; FERMT2 (BioGRID) [PMID 22863883]; FN1 (IntAct/BioGRID) [PMID 19738201]; FYN (IntAct/BioGRID) [PMID 31980649]; G6PD (BioGRID) [PMID 22863883]; GBF1 (BioGRID) [PMID 31519766]; GLA (BioGRID) [PMID 22863883]; GNAI3 (BioGRID) [PMID 22863883]; H3-3A (BioGRID) [PMID 35831314]; H3-3B (BioGRID) [PMID 35831314]; HDAC6 (BioGRID) [PMID 35676659]; HMGCS1 (BioGRID) [PMID 19953087].
EIF5 interacts with HNF4A (BIND) [PMID 14988562]; HNRNPK (BioGRID) [PMID 22863883]; HSPA8 (BioGRID) [PMID 32687490]; HSPA9 (BioGRID) [PMID 22863883]; HSPB1 (IntAct/BioGRID) [PMID 25277244]; HTT (IntAct) [PMID 32814053]; HUWE1 (BioGRID) [PMID 25147182]; IKBKE (IntAct) [PMID 17353931]; IMMP1L (IntAct/BioGRID) [PMID 31617661]; IMMP2L (IntAct/BioGRID) [PMID 31617661]; INS (BioGRID) [PMID 32457219]; ISOC1 (BioGRID) [PMID 22863883]; IWS1 (BioGRID) [PMID 35831314]; JUN (IntAct) [PMID 25609649]; LMNA (BioGRID) [PMID 22412018]; LRRC59 (BioGRID) [PMID 32788342]; LRRK2 (IntAct/BioGRID) [PMID 31046837]; MAPT (IntAct) [PMID 35063084]; MAT2B (BioGRID) [PMID 22863883]; NAA40 (BioGRID) [PMID 33916271]; NBR1 (BioGRID) [PMID 33545068]; NCBP2 (HPRD) [PMID 11331597]; NDN (IntAct/BioGRID) [PMID 32529326]; NRGN (IntAct/BioGRID) [PMID 21988832]; NTRK1 (BioGRID) [PMID 25921289].
EIF5 interacts with NUFIP2 (BioGRID) [PMID 35271311]; OGT (BioGRID) [PMID 32994395]; PABPC1 (BioGRID) [PMID 35271311]; PABPC4 (BioGRID) [PMID 35271311]; PAFAH1B1 (BioGRID) [PMID 22863883]; PCYT2 (BioGRID) [PMID 22863883]; PDHB (BioGRID) [PMID 22863883]; PELO (BioGRID) [PMID 35831314]; PFAS (BioGRID) [PMID 22863883]; PHLPP1 (BioGRID) [PMID 33397691]; PLEKHA4 (BioGRID) [PMID 31091453]; PML (BioGRID) [PMID 34795231]; POT1 (BioGRID) [PMID 35271311]; PRKDC (BioGRID) [PMID 35831314]; PRKN (BioGRID) [PMID 35987950]; PRNP (BioGRID) [PMID 36543142]; PRPF40A (BioGRID) [PMID 35831314]; PRRC2A (BioGRID) [PMID 35271311]; PRRC2B (BioGRID) [PMID 35271311]; PSPC1 (BioGRID) [PMID 35271311]; PUM1 (IntAct/BioGRID) [PMID 21988832]; RACK1 (BioGRID) [PMID 35271311]; RHBDD1 (BioGRID) [PMID 31177093]; RHBDF2 (BioGRID) [PMID 31177093]; RICTOR (BioGRID) [PMID 35973513].
EIF5 interacts with RIGI (BioGRID) [PMID 32513696]; RPL10 (BioGRID) [PMID 35271311]; RPL10A (BioGRID) [PMID 35271311]; RPL11 (BioGRID) [PMID 35271311]; RPL13 (BioGRID) [PMID 35271311]; RPL13A (BioGRID) [PMID 35271311]; RPL21 (BioGRID) [PMID 35271311]; RPL22 (BioGRID) [PMID 35271311]; RPL23A (BioGRID) [PMID 35271311]; RPL27A (BioGRID) [PMID 35271311]; RPL29 (BioGRID) [PMID 22939629]; RPL31 (BioGRID) [PMID 35271311]; RPL32 (BioGRID) [PMID 35271311]; RPL35 (BioGRID) [PMID 35271311]; RPL36 (BioGRID) [PMID 35271311]; RPL38 (BioGRID) [PMID 35271311]; RPL39 (BioGRID) [PMID 35271311]; RPL4 (BioGRID) [PMID 35271311]; RPL6 (BioGRID) [PMID 35271311]; RPLP1 (BioGRID) [PMID 35271311]; RPLP2 (BioGRID) [PMID 35271311]; RPS11 (BioGRID) [PMID 35271311]; RPS14 (BioGRID) [PMID 35271311]; RPS15 (BioGRID) [PMID 35271311]; RPS15A (BioGRID) [PMID 35271311].
EIF5 interacts with RPS16 (BioGRID) [PMID 35271311]; RPS18 (BioGRID) [PMID 35271311]; RPS19 (BioGRID) [PMID 35271311]; RPS2 (BioGRID) [PMID 35271311]; RPS20 (BioGRID) [PMID 35271311]; RPS21 (BioGRID) [PMID 35271311]; RPS23 (BioGRID) [PMID 35271311]; RPS24 (BioGRID) [PMID 35271311]; RPS25 (BioGRID) [PMID 35271311]; RPS26 (BioGRID) [PMID 35271311]; RPS27 (BioGRID) [PMID 35271311]; RPS27L (BioGRID) [PMID 35271311]; RPS28 (BioGRID) [PMID 35271311]; RPS3 (BioGRID) [PMID 35271311]; RPS3A (BioGRID) [PMID 35271311]; RPS4X (BioGRID) [PMID 35271311]; RPS6 (BioGRID) [PMID 21745818, 35271311]; RPS7 (BioGRID) [PMID 35271311]; RPS8 (BioGRID) [PMID 35271311]; RPSA (BioGRID) [PMID 35271311]; SAE1 (BioGRID) [PMID 35271311]; SCLY (BioGRID) [PMID 22863883]; SLC30A4 (IntAct/BioGRID) [PMID 26186194, 28514442, 33961781]; SNRPD1 (BioGRID) [PMID 22863883]; SNX27 (BioGRID) [PMID 34315543].
EIF5 interacts with SRP72 (BioGRID) [PMID 35271311]; SRSF2 (BioGRID) [PMID 26344197, 35831314]; STAU1 (BioGRID) [PMID 30948266, 36232890]; STK24 (BioGRID) [PMID 22863883]; TBCB (BioGRID) [PMID 22863883]; TIPARP (BioGRID) [PMID 35439318]; TRIM28 (BioGRID) [PMID 29955894]; TRIM67 (BioGRID) [PMID 36215168]; TUBA1C (BioGRID) [PMID 35831314]; TUBB (BioGRID) [PMID 22863883]; TXNIP (BioGRID) [PMID 27437069]; UBE2M (BioGRID) [PMID 28581483]; UBFD1 (BioGRID) [PMID 22863883]; VAPA (BioGRID) [PMID 35271311]; VCL (BioGRID) [PMID 22863883]; WDR5 (BioGRID) [PMID 33022573]; XPO1 (BioGRID) [PMID 26673895]; YWHAE (IntAct/BioGRID) [PMID 22863883, 23472066, 36931259]; YWHAG (IntAct/BioGRID) [PMID 36931259]; YWHAH (BioGRID) [PMID 22863883]; YWHAQ (BioGRID) [PMID 22863883]; YWHAZ (BioGRID) [PMID 22863883]; ZDHHC5 (IntAct) [PMID 31402609]; ZNF326 (BioGRID) [PMID 35831314]; ZRANB1 (BioGRID) [PMID 35944360].